# PD168448

Organism: Homo sapiens
Source: Probes & Drugs

Targets (4):
- MAOA (monoamine oxidase A): biochemical pActivity 4.51
- ACHE (acetylcholinesterase (Yt blood group)): biochemical pActivity 4.88
- BCHE (butyrylcholinesterase): covalent; biochemical pActivity 4.82
- MAOB (monoamine oxidase B): biochemical pActivity 4.5
